Organism: Pseudomonas aeruginosa PAO1
Source: Gene Ontology annotations
Aspect: molecular function
Evidence codes: IBA biological aspect of ancestor

Genes annotated directly (1):
- PA0054 (RNA 2'-phosphotransferase-like protein): enables, IBA

GO term: tRNA 2'-phosphotransferase activity
Catalysis of the reaction: 2'-phospho-[ligated tRNA] + NAD+ = mature tRNA + ADP ribose 1'',2''-phosphate + nicotinamide + H2O. This reaction is the transfer of the splice junction 2-phosphate from ligated tRNA to NAD+ to produce ADP-ribose 1'-2' cyclic phosphate.
Identifier: GO:0000215
Parent terms: is a phosphotransferase activity, alcohol group as acceptor; is a catalytic activity, acting on a tRNA
